Set: IKZF1 (human)
Species: Homo sapiens
Database: Enrichr library TRANSFAC and JASPAR PWMs
Set type: genes with a predicted binding motif of a transcription factor near the promoter
Resource: http://jaspar.genereg.net/html/DOWNLOAD/

Genes (1372):
TTLL10 ACTRT2 IFRD2 HHAT UQCC1 SRRM2 OR2C1 SLC38A7 LGALS2 PAM16 NUP62 ZNF585B TRAF1 MMP11 BCL2L13 GPRIN3 PDE6G SEC14L4 TAF6 CLN3 SYNGR2 CFLAR PTGES EPRS1 PRR5
GIP DCAF4L2 UGT3A1 HTR3E PRDM2 FITM2 TCHP NXNL1 GLOD5 PPFIA1 SPATA24 SPIB DYNC2I1 CT45A5 SLC12A3 TRPV4 SPACA4 QTGAL YJU2B ITGA7 KLHL10 SH3GL1 CTTN TFF3 ARNT
SLC25A20 SGK2 TMC5 POLR3D CDC42 FANCD2 COMTD1 NT5M LAPTM4B SPOP PARP12 ZNF285 C6orf132 FEM1A TRIR GMFG IFRD1 PNPLA2 PPP6R3 HTR1D ZFAND2B BAIAP2 C1orf159 GABPB2 PIP4K2C
C10orf95 FBXO46 APOBEC3H CCDC170 TMEM236 UBE2L3 CCDC74A RPS2 FAM167B PLEKHG5 UBE2V1 GHDC LOC390940 ZFAND2A UBB CASP8AP2 ODF2 MRPL52 ZNF630 SEPTIN1 PHETA1 NOL12 RILPL1 DDX1 YEATS2
H6PD CHAF1A IGSF6 FCGRT GPRC5A VRK1 GRAP SMURF1 SEMA6C CNN1 ACSF3 DENND1C MAMSTR FNBP4 ITGA10 NRF1 SCT GAS8-AS1 MAVS ELOF1 CEACAM19 ZNF394 AKAP1 TSPAN16 AP1B1
CT45A2 KLF1 PVR RPN1 DPRX NT5C RFPL3 ECHDC2 C12orf57 ILF3 PAQR7 TNFRSF18 LENEP CDIPT GDF15 ZNF785 CALML5 RAD54L TRIM7 E4F1 MCRIP1 H1-7 TSPO2 PYDC1 ZBTB9
C22orf15 RETN ALDH3B1 TAB1 CHRNA6 PDCD7 SRSF5 HEATR9 ACSM5 RPP14 TMIGD2 ROBO3 CGAS TSC22D4 RRM2 LAT2 NUDT1 LMBR1L PAFAH1B1 STAT5A CHADL TCEA2 EVPL TMEM216 ABRAXAS2
R3HDM2 LCN2 SLC29A1 DCP1A PIDD1 CWC25 ZNF398 TRADD FANCG EFCAB9 ATP2B4 ARHGAP33 RPS17 RNF8 LUZP1 CAPN12 SMPDL3B TRPV1 MAPK3 RPL7L1 GNGT2 AQP3 RPLP0 BRK1 GRINA
ARHGAP8 SH2D2A RPS6KB1 FCER1G TC2N RAMP1 HDHD3 HKDC1 EMP3 UBA7 C1QTNF12 GNA11 PYCR3 PRR13 RPA2 CATSPERG NPW MMEL1 ICAM2 CCNC WDR59 SCARB1 ACSBG2 ERV3-1 ZNF555
H2AC8 OCEL1 CRCP F2 LDHC SMC3 IGFALS ITIH1 BARX1 IL3RA CTSW ZNF687 VIL1 NKTR DCAF4 FZR1 SHROOM1 SDHAF1 YME1L1 TMC4 SUMO1 BSG ERBB3 NOSIP NUCB1
FAU PRAM1 PGAP2 RUFY4 BNIP1 CTPS1 RNF135 PLSCR3 ACTR3B RMI2 ASB6 FBXW12 FAM234A SCIMP CD70 LOC100287482 RNF207 DEFA5 MAPRE1 P2RY8 RDH12 KLK10 GALR3 ACTR6 NAP1L4
WDR13 DNMT3B COX4I2 STAP2 FAM209B NANOS1 PKP3 SLC6A6 TRPV2 MAP3K2 ACRBP PDCD2L RS1 SERINC2 MMP26 DDX19A COL26A1 SUPT5H RBM14 TEKT2 SMG8 CTRB1 IL11 RNF24 TMEM53
INAFM1 BABAM1 KRT18 ATP5MF PLLP MORC3 ABR CACNB1 FZD9 GRAMD1A NEIL1 CCDC73 CFAP65 PCED1B ODF4 CAMSAP3 SIGLEC11 UAP1L1 RNF125 PRSS57 ZBTB6 QTRT1 IRAK2 BPNT1 ARHGAP30
SYNGR1 SLC26A6 TK2 KCNIP3 CKLF-CMTM1 CST3 MAP1LC3A BEX3 ZMYND19 HM13 CC2D1A RPS16 ADAMTSL4 NOL3 TMEM184A GCDH WIPI2 GSG1 SLC8A2 MMD2 TIE1 ZFHX2 PPP5C KIRREL2 CAPN3
SLC11A1 CFAP45 THBS2 TM9SF2 NAA25 TRIB3 SLC7A7 VAPA GAS2L2 ICMT GRB7 ACYP2 ATP4B ADRB3 CHRM1 RPS7 CAPN14 HMBS TTLL6 CALCR MGAT3 ITGAX THEMIS2 ASB16 FCER2
ZNF771 ZNF778 GAPDHS BCAR1 TRIM47 KLC3 C17orf78 PIGO STRADA GJC1 CILP2 SCAMP2 NLRP11 PLIN5 SEMA4B ASIP HBZ NOLC1 MAPK1 WWP2 CSF3 SOX13 ZNF605 NRSN2 OLFM2
FAM110A THEM5 EML2 DEDD PEX14 PRODH2 CHRFAM7A TRIM72 NIPA1 RIPOR1 GPATCH4 INTS5 LRRC8A WDR62 UBE3C ZNF140 WDR45 TXNDC2 NECAB2 ANXA8L1 EDARADD CNN2 AP2A1 GLTPD2 FAM178B
DPH1 SNRNP70 SMARCD1 KCNK7 LGALS7B NFKBID MYL6 NOXO1 EGFL7 MED11 HIP1 LINC02870 L1TD1 SKIC8 PROCA1 BAZ1B ARHGEF18 CCL25 MRFAP1 C11orf24 LHFPL7 GPX7 FLAD1 PICK1 RTL6
ERCC6L MED1 CT45A3 LOC441617 ZCCHC8 ERCC3 GCKR FUT6 CKLF NANOS3 CPEB3 EPS15L1 MYBL2 C14orf93 AP1G2 RPL11 SAMHD1 IGFBP4 SNX6 BRF1 MYO3A ZNF627 ZFAT NUGGC TOP3B
DNAAF9 F2RL3 CLDN9 UBXN7 SNX10 DDRGK1 EEF1A2 FTSJ1 CENPT ELAC1 GRAPL PTPRN2 ZBTB46 KHNYN DHPS NIPA2 RGL3 RYR1 CAMLG PAK6-AS1 RDH8 DPF1 PPP1R15A UBE2D2 GALR2
METRN RCC1L EIF4G1 PLEKHA4 VAV1 CSNK1E SP7 SRP68 KRT80 SEPTIN14 ZER1 VWA3A PTGFRN ZNF668 IMP3 SERF2 TESK2 GZMM NUMBL SNAPIN ECSIT TNFSF12-TNFSF13 CLPP MATK SMN2
XPO4 NOS1 TXNRD2 PRRC2B APOBEC1 GEN1 HDHD5 PSMC3 IL12RB1 PSME1 HMOX1 VMO1 RPN2 NLRP2 BBLN TCEA3 PLXNA3 PODNL1 ATP1B2 MSTO1 ITFG2 TMCC1 TMEM234 PPP2R5D ANAPC5
MED18 IZUMO2 TBC1D13 DCAKD BCAT2 ANKLE2 MOK PAN2 SELPLG LUZP4 EPOR GDPD1 GRK1 MUM1 LRRC8E MYSM1 RLF SLC29A4 UTP14A TLCD3B SLC25A23 TBCC UQCRHL TNFSF12 TMCO2
FRMD4A PRAMEF18 DMKN ZNF408 ZNF57 CTCFL HGC6.3 EIF3L FAM186A NFE2 KCNJ14 CCDC9 GP6 TMEM120B SH2D3C RPTOR UBE2G1 ITGB2 ERVV-2 ANTKMT CERS5 CDKL3 ZNF808 SLC66A1 MRPL38
INSYN1 ATP5MF-PTCD1 TBCB RALGPS1 GATAD2B TSKS SETD1A ZNF143 ING5 CYB5R3 DGLUCY IGLL1 PRSS27 SDR39U1 TRPM4 PRR14L COMMD7 KLHDC4 APOE HDGFL2 TAFAZZIN APOBR NKG7 MEIOC MARCHF3
PTCH2 CDCP2 ZNF155 FBF1 CAPS CEACAM20 TVP23A SHISA5 USH1C PLTP HSD17B14 AZIN2 TLDC2 ACER1 ADSS1 OGFRL1 MASP2 TTLL1 ZNF843 TSPAN15 CBY3 RBM47 ISOC2 ZKSCAN5 ZNF623
VTI1B PDLIM3 RNASEH2A DCAF15 ASMTL MAPK8IP2 BAK1 ANKRD6 FAM180B ABHD12 UQCRC1 SLC3A1 RNF121 PNLIPRP2 TMEM82 FUT2 ACACA DRAM1 TMEM91 ERN2 MRPS21 DGCR8 EVA1B RPS15 COL8A2
PNPLA5 ALDOA OLFM4 F12 RPS6KA1 LIN7B LPAR2 ADISSP RNASE6 CBX5 DNAJC11 CX3CL1 ADAM33 BCL11A UNC5CL RPL30 TIPIN EMC10 PRSS36 MTMR12 APEX1 SPSB3 TIPRL ZGLP1 ARHGAP27
FHL3 MAGEA5P CTSF EIF5A RAB3D L1CAM TMED2 MAP2K7 RALGDS GFUS WDR70 PIGB EPS8L1 C9orf50 NIBAN3 TM4SF19 ARC FLNB IFIT3 OR7A5 GARIN1A NLRP3 CCDC17 PRKAR2A ZUP1
CROCC TATDN2 LMAN1L ZNF146 PTPN11 CORO7-PAM16 KRT27 RCC1 BICRA SYS1 CYP2F1 CRB2 ZNF625 PRR23B VAT1 PPP1R35 H3-5 GTF2IRD2B GGA3 GTF2H4 HAUS1 CAMP EIF4A3 FLJ22184 ACP3
NLGN2 RPS14 SNX29 CTRL ANKLE1 ZNF282 RP2 GPR84 SNRNP35 ASCL4 GAS2L3 CLCF1 CASC3 RBM5 ALG3 C1orf210 SSC4D TUSC2 BLOC1S3 B9D2 ULK2 RBL2 LMNB2 RANBP10 HNRNPAB
SEMA6B TEX11 AHCYL2 ATP5MGL ERO1A ACSBG1 SPOUT1 NCR3 AKR1B10 ZNF341 CDK5RAP1 TPM3 LONRF3 RPS27 KLRG2 CARMIL2 PIK3IP1 SCN2B SNX4 FPGS ZNF554 CDK10 KIF22 SP110 FNDC4
SLC66A3 KMT5A PEMT VHLL RAB37 TTYH2 UBXN6 SBSN SERTAD1 ZFYVE1 CA5A KLHL15 SEC31B PSKH1 LRR1 CTNNA1 KANK3 CAB39 PRRC2A VAMP8 TGIF2LY HVCN1 PTPRH JSRP1 CPA4
MRPL35 MTMR3 COQ6 NOVA2 ACY3 PYM1 C19orf25 PNKP CCDC124 SFRP2 AVP SLC49A3 ITPRIPL1 CACNB2 ARHGEF15 PPIL2 GNG4 ERICH6 CACNA1S NR1H3 MR1 CDR2L TUBA3D HIF3A MEIOB
DRG2 C19orf18 SLC25A16 FUT5 CIB2 HCST CORT PTP4A2 NOA1 CTDSPL TULP1 FXR2 PPP2R2C GNAT1 PPIP5K1 RAPGEF1 ANKRD35 SHBG PRAMEF19 NR1I3 GABBR1 TNFRSF6B MED16 SLC12A5 PHETA2
PPP1R14A DDX52 P2RY2 TIMM44 ENDOG CCDC74B CHID1 CDK15 USHBP1 STAC2 MTCH2 UPK3B TRIAP1 DNMT1 ELAC2 CSTL1 C19orf12 PPP1CA CALR3 POLD3 B3GNT8 MCFD2 RUVBL2 SHLD1 TOR1A
ERAL1 SHF FSD1 CDH1 ENG PIK3C2B GRAMD1C CNNM3 ACOT6 SIGLEC10 RHBDF2 CARNS1 ZNF551 CERK PDZD2 C1QTNF1 SNRNP25 RHOV IFT22 RFXANK SULT2B1 OSCAR KANSL3 APOC4 ZNF575
CRISPLD2 PCSK1N ASMT TMEM87B DGAT1 WDR81 KRTAP5-3 VPS4A ZNF805 ZNF497 GBF1 TULP2 RAB6A TGIF1 VN1R1 THAP10 STX1A SRSF9 ZNF428 TTLL12 DYNLT4 LRRC47 SET GREB1 RDH13
TPTE2 ANKFY1 SNRPD1 TCTN1 S100A5 FAM107A MGRN1 CABP1 ICAM3 RABEPK CHLSN ABCC10 TM4SF5 RBM14-RBM4 PNMA8B RCN3 PDGFRB SEPTIN9 SPINK2 EXOSC10 FUT7 ATF5 CBFA2T2 STK36 LOC100505503
SDR9C7 RAB25 KPNB1 IRF2BPL FBXO31 DAGLA CSE1L CRX HNF1A FLJ25363 RRN3 CCT8L2 TMEM141 CHMP4A PTAR1 PPP1R15B PPP2R3B RPS10-NUDT3 ELSPBP1 OR10H1 TYW3 CLCN7 RNF151 CERS3 SLC44A2
CUEDC2 FAM151A ADCK5 AVPR1B MVB12A PHKG1 STX1B PKN1 PLIN2 EEF1AKMT2 NNMT FLNA STOX1 XIAP CYP27B1 SHMT1 TBC1D10C CT45A1 SLC52A1 CA7 DOT1L SP6 IFT52 FARSA ZNF736
TOMM20L CD37 TIAM1 GATD1 IL17RE PRSS22 JOSD1 RPL13 L3MBTL2 CLCNKB VWCE DUSP13B HERC2 ATP6V1F C5AR1 NDUFA3 ALDH7A1 SPMIP10 UCK1 UNG CORO1A LMTK1 TNFRSF1A NPHS1 SCN4A
PDP2 P4HTM ZDHHC1 CRYBA2 ENSA RPL3L LONP1 ALG13 ICAM5 S1PR5 DHX34 RHPN2 ETHE1 C15orf61 WDR83OS PLEKHM2 SIRT4 ST8SIA5 MDM4 RAB42 MAP1S BLOC1S1 CRYBG2 EHD2 YY1AP1
PSMB11 RPL27 UBE2R2 CELF6 ZNF98 CCNYL1 SLC25A25 LARS1 MYRF MEFV ACBD4 ETV3L UBE2Z ARHGEF1 TCF23 PLOD1 PMS2 COX6A1 LOC100130932 ARIH2 COX8A NOP58 RAB5C COG7 FRMD8
SELENOM COA7 SAMD8 PCGF6 ICAM1 AHSP PTPN7 DUSP15 CALM1 DAB2IP KLF2 KLHL11 AGAP2 FBXO6 DRD5 HSPB1 PTPN12 ZNF611 NANOGNB BAZ1A INPP5J MYORG RHOBTB1 TNFSF14 LINGO3
MAJIN NLRP12 BBC3 DOHH TMEM92 MYBPC3 EXOC3L4 DOCK6 ANO8 ZC3H3 ASPHD2 SPATA21 SAG DOLK ALYREF MISP FRS2 ORM1 SARM1 KRT79 QPRT TSR2 SMN1 HSPA9 SMURF2
ZBTB4 IRF5 RUFY3 RILPL2 PPP2R2A F11R TGFB1I1 PRAMEF20 TNS2 CORO7 CLDND2 NDUFAF1 MOSPD3 DNASE1L1 GAS6 PUM1 OSBPL11 SLC35G6 STING1 WSB1 LIMK1 GTF2IRD2 FABP6 CCDC106 DHX16
DAND5 TOM1 GABRB3 PPP1R14D LOC729020 PSORS1C2 IL4I1 TUBB4A EI24 EPHB4 FGR FBXO2 ADAMTS4 NWD1 TMEM181 PQBP1 GIPR HMGCL MUC17 CCDC51 CRK TMEM134 HYAL1 ATP13A1 SMOC1
GIGYF2 LILRB5 TRPM1 MAPK15 PHOSPHO1 PDE2A ZFP14 TRA2B FN3K KXD1 VKORC1 CCDC32 HRC FAM8A1 MFSD12 HORMAD1 ADA2 RBP7 SMARCB1 FN3KRP UPK2 CST6 ZNF501 RELB PDPK1
CHI3L2 MRPS12 C8orf76 NME2 TOMM6 TMEM259 GH2 EIF3C PIK3R5 RPL5 RPS10 JUND BAIAP2L2 RPL18A CNPY3 KAT8 CTPS2 ZIM3 NMRK2 ACAP1 RNF168 CEL KASH5 KLHDC9 NDUFB8
RIPPLY3 HAUS6 ZNF688 GPCPD1 ARAP3 S100Z VSIG10 NFATC2IP PHYH DIP2B PTH2 CFAP68 SMDT1 EVPLL INSL3 GTF3C2 GTF2IRD1 PDF SRRM5 ITPK1 SAR1B CLK2 PTPMT1 OTUD6A ZNF157
APOF POLR2B MCAT ABHD17A DDX19B PLCD3 AZU1 CFAP46 AKR1E2 NCAPH2 CLP1 BSPH1 ARMC1 LIM2 FBLIM1 KCTD1 DUS3L HOOK2 HAUS4 RPL10 RNF114 NHSL3 ZNF273 PLCD1 RASA4
SLC26A1 SPRYD4 RARRES1 MORN3 NT5C3B IL4 MEF2D SLC25A45 OTUB1 HHIPL2 PRM1 DNM1L DCPS CLDN7 FCHO1 PXN CRB3 PHYHD1 PRKRIP1 UBXN11 CCZ1 DNASE2B CNPY2 TESC PPP4C
UTS2 BSN IHO1 C20orf173 MRPS26 RGL2 FOXK1 ZNF3 PLPPR3 MYO1F FOXH1 SERPINF1 RAC1 NR2C2AP IFI35 CARHSP1 PPM1G VCL NKAP NSUN5 YJU2 UBXN1 HR ZNF708 C1QB
RPS11 C19orf33 CDCA4 SLC25A41 FOXJ1 CORO1B KLK15 SNRPE FAM187B HROB GGACT TFPT LDHD RSAD1 TMEM102 GLB1 UGGT2 LRP5L CLNS1A ZFYVE19 ZNF414 PLA2G1B
